Medium spiny neuron (MSN), Brain
Mus musculus, CellMarker 2.0

Cell Ontology: CL:1001474
Papers: Dystonia genes functionally converge in specific neurons and share neurobiology with psychiatric disorders. Brain : a journal of neurology 2020 (PMID 32889528)
Tissue: Brain
Condition: normal

Marker genes (4):
- Drd2 (dopamine receptor D2): experiment (PMID 32889528)
- Adora2a (adenosine A2a receptor): experiment (PMID 32889528)
- Drd1 (dopamine receptor D1): experiment (PMID 32889528)
- Ppp1r1b (protein phosphatase 1, regulatory inhibitor subunit 1B): experiment (PMID 32889528)
